immunodeficiency 80
Homo sapiens, Rat Genome Database disease ontology annotations

A primary immunodeficiency disease that is characterized by variable manifestations and that has material basis in compound heterozygous mutation in the MCM10 gene on chromosome 10p13.

Identifier: DOID:0061051
Synonyms: IMD80; immunodeficiency 80 with or without cautosomal recessive inheritancediomyopathy; immunodeficiency-80 with or without congenital cardiomyopathy; MCM10 deficiency
Parent terms: is a autosomal recessive disease; is a primary immunodeficiency disease
Evidence codes: IAGP association of genotype and phenotype

Genes annotated directly (1):
- MCM10 (minichromosome maintenance 10 replication initiation factor): IAGP from ClinVar; IAGP from OMIM; IAGP from ClinVar PMID:25741868
